# CSF1R.FMS (colony stimulating factor 1 receptor)

Organism: Homo sapiens
Source: PTMsigDB
Category: kinase substrate sites from in vitro kinase-to-phosphosite screens

Substrates and sites (39):
- INPPL1 (inositol polyphosphate phosphatase like 1): Y1135
- CCT5 (chaperonin containing TCP1 subunit 5): Y274
- HSP90AB1 (heat shock protein 90 alpha family class B member 1): Y484
- RBM3 (RNA binding motif protein 3): Y117; Y118
- ARHGAP5 (Rho GTPase activating protein 5): Y1109
- TPD52 (tumor protein D52): Y96
- SND1 (staphylococcal nuclease and tudor domain containing 1): Y908
- SAP30BP (SAP30 binding protein): Y149
- PDCD6IP (programmed cell death 6 interacting protein): Y319
- NUCLEOLIN (nucleolin multifunctional protein): Y462
- CTNNA1 (catenin alpha 1): Y177
- RPL9 (ribosomal protein L9): Y180
- EPB41L2 (erythrocyte membrane protein band 4.1 like 2): Y623
- UFD1 (ubiquitin recognition factor in ER associated degradation 1): Y261
- TJP1 (tight junction protein 1): Y1281; Y1275
- CASC3 (CASC3 exon junction complex subunit): Y263
- FGR (FGR proto-oncogene, Src family tyrosine kinase): Y208
- PABPC1 (poly(A) binding protein cytoplasmic 1): Y291; Y297
- DBN1 (drebrin 1): Y163
- ADA (adenosine deaminase): Y249
- TJAP1 (tight junction associated protein 1): Y277
- CAPZB (capping actin protein of muscle Z-line subunit beta): Y232
- NAXE (NAD(P)HX epimerase): Y152
- PPP1R11 (protein phosphatase 1 regulatory inhibitor subunit 11): Y64
- MCM5 (minichromosome maintenance complex component 5): Y11
- SLC4A2 (solute carrier family 4 member 2): Y59
- RANBP3 (RAN binding protein 3): Y47
- SNAP29 (synaptosome associated protein 29): Y44
- POLR2I (RNA polymerase II subunit I): Y111
- ARFGAP3 (ARF GTPase activating protein 3): Y388
- CTTN (cortactin): Y289
- P31941-2: Y118; Y124
- UPF1 (UPF1 RNA helicase and ATPase): Y1107
- Q9UN81: Y52
- PRRC2B (proline rich coiled-coil 2B): Y1141
- NUFIP1 (nuclear FMR1 interacting protein 1): Y247
- MATR3 (matrin 3): Y250
- PLEKHA5 (pleckstrin homology domain containing A5): Y328
- YTHDF2 (YTH N6-methyladenosine RNA binding protein F2): Y37
